# muscle hypertrophy

Organism: Homo sapiens
Source: Gene Ontology annotations
Aspect: biological process
Evidence codes: IMP mutant phenotype

The muscle system process that results in enlargement or overgrowth of all or part of a muscle organ due to an increase in the size of its muscle cells. Physiological hypertrophy is a normal process during development (it stops in cardiac muscle after adolescence) and can also be brought on in response to demand. In athletes cardiac and skeletal muscles undergo hypertrophy stimulated by increasing muscle activity on exercise. Smooth muscle cells in the uterus undergo hypertrophy during pregnancy.

Genes annotated directly (1):
- IGF1 (insulin like growth factor 1): involved in, IMP PMID:10191278

Further genes annotated to more specific terms (25):
- INPP5F (inositol polyphosphate-5-phosphatase F)
- NPPA (natriuretic peptide A)
- HTR2B (5-hydroxytryptamine receptor 2B)
- PDLIM5 (PDZ and LIM domain 5)
- MIR24-1 (microRNA 24-1)
- MYOC (myocilin)
- CYBA (cytochrome b-245 alpha chain)
- TTN (titin)
- MIR199A1 (microRNA 199a-1)
- RYR2 (ryanodine receptor 2)
- MEIS1 (Meis homeobox 1)
- MIR15B (microRNA 15b)
- GATA4 (GATA binding protein 4)
- MIR23A (microRNA 23a)
- SMAD4 (SMAD family member 4)
- MIR195 (microRNA 195)
- LEP (leptin)
- TCAP (titin-cap)
- SORBS2 (sorbin and SH3 domain containing 2)
- KLF15 (KLF transcription factor 15)
- CTF1 (cardiotrophin 1)
- HDAC4 (histone deacetylase 4)
- PAK2 (p21 (RAC1) activated kinase 2)
- CSRP3 (cysteine and glycine rich protein 3)
- CAMTA2 (calmodulin binding transcription activator 2)

Identifier: GO:0014896
Parent terms: is a muscle system process
Child terms with annotated genes: physiological muscle hypertrophy (9); muscle hypertrophy in response to stress (6); smooth muscle hypertrophy (1); striated muscle hypertrophy (24)
